Organism: Homo sapiens
Source: miEAA, miRTarBase mature

microRNAs (22):
hsa-miR-1295b-5p hsa-miR-3613-3p hsa-miR-4270 hsa-miR-4441 hsa-miR-4640-5p hsa-miR-4668-5p hsa-miR-4685-5p hsa-miR-4726-5p hsa-miR-4734 hsa-miR-4746-3p hsa-miR-541-3p hsa-miR-5586-5p hsa-miR-649 hsa-miR-6508-3p hsa-miR-654-5p hsa-miR-6754-5p hsa-miR-6760-5p hsa-miR-6786-5p hsa-miR-6837-5p hsa-miR-6878-5p hsa-miR-7113-5p hsa-miR-877-5p

microRNA set: CDR2L
